# PMC4060771-170289.f1.pdf-437-PRKDC PRKDC

Organism: Homo sapiens
Source: Enrichr library Rummagene kinases
Set type: gene sets mined from supplementary tables of open-access papers
Resource: https://rummagene.com/

Genes (45):
ALDH7A1, ANGPT1, ARHGEF28, ATP2C2, ATPSCKMT, BRCA1, CDCA7, CDKN2C, CEP126, CHD3, CHD9, CREBZF, EML4, IFNAR2, IFT80, JMJD6, JPT1, KANSL1L, KLF10, MMRN2, MPHOSPH9, MYO19, NDFIP2, NF1, NOC2L,
OSBPL3, PATZ1, PEAK1, PHKA2, PTGR3, PTK2, RAP2B, RBBP4, RSKR, SERTAD1, SLC25A25, SRSF4, SZT2, TRIM15, TTC23, USP13, WDR90, XPO1, ZBTB44, ZNF248

Study: PMC4060771
